Organism: Mus musculus
Source: Alliance of Genome Resources curated wild-type expression
Aspect: anatomical structure

Genes expressed here (23):
- Ahnak (AHNAK nucleoprotein): (TS28, immunohistochemistry) PMID:14516657
- Hsd17b7 (hydroxysteroid (17-beta) dehydrogenase 7): (TS28, RNA in situ) PMID:10650959; (TS28, immunohistochemistry) PMID:18669642
- Htra1 (HtrA serine peptidase 1): (TS28, RNA in situ) PMID:25446274
- Htra3 (HtrA serine peptidase 3): (TS28, RNA in situ) PMID:25446274
- Inhba (inhibin beta-A): (TS28, immunohistochemistry) PMID:17071781
- Itga2 (integrin alpha 2): (TS28, immunohistochemistry) PMID:7521231
- Lama1 (laminin, alpha 1): (TS28, RNA in situ) PMID:8286607
- Lamb1 (laminin B1): (TS28, RNA in situ) PMID:8286607
- Lrp1 (low density lipoprotein receptor-related protein 1): (TS28, RNA in situ) PMID:8798151
- Mt1 (metallothionein 1): (TS28, RNA in situ) PMID:8720110
- Mt3 (metallothionein 3): (TS28, RNA in situ) PMID:8720110
- Mt4 (metallothionein 4): (TS28, RNA in situ) PMID:8720110
- Musk (muscle, skeletal, receptor tyrosine kinase): (TS28, RNA in situ) PMID:8892231
- Nid1 (nidogen 1): (TS28, RNA in situ) PMID:8286607
- Plau (plasminogen activator, urokinase): (TS28, immunohistochemistry) PMID:8798151
- Psap (prosaposin): (TS28, RNA in situ) PMID:7992842
- Ptgs1 (prostaglandin-endoperoxide synthase 1): (TS28, RNA in situ) PMID:31772225
- Ptgs2 (prostaglandin-endoperoxide synthase 2): (TS28, RNA in situ) PMID:31772225
- Scarb1 (scavenger receptor class B, member 1): (TS28, immunohistochemistry) PMID:23221804
- Serpine1 (serine (or cysteine) peptidase inhibitor, clade E, member 1): (TS28, immunohistochemistry) PMID:8798151
- Stc1 (stanniocalcin 1): (TS28, RNA in situ) PMID:11306181; (TS28, immunohistochemistry) PMID:11306181
- Tead4 (TEA domain family member 4): (TS28, RNA in situ) PMID:8702974
- Tgfb1 (transforming growth factor, beta 1): (TS28, RNA in situ) PMID:1373953; (TS28, RNA in situ) PMID:1696875

Structure: decidua capsularis
Identifier: EMAPA:35271
Parent terms: part of decidua
